Organism: Rattus norvegicus
Source: Rat Genome Database disease ontology annotations
Evidence codes: ISO sequence orthology; TAS traceable author statement

Genes annotated directly (1):
- Tor1a (torsin family 1, member A): TAS PMID:12671990; ISO from ClinVar PMID:19955557

Further genes annotated to more specific terms (3):
Hpca Thap1 Tubb4a

Disease: Dystonia Musculorum Deformans
A condition characterized by focal DYSTONIA that progresses to involuntary spasmodic contractions of the muscles of the legs, trunk, arms, and face. The hands are often spared, however, sustained axial and limb contractions may lead to a state where the body is grossly contorted. Onset is usually in the first or second decade. Familial patterns of inheritance, primarily autosomal dominant with incomplete penetrance, have been identified. (Adams et al., Principles of Neurology, 6th ed, p1078)
Identifier: DOID:9008057
Synonyms: childhood torsion disease; dystonia deformans progressiva; Dystonias, Torsion; Idiopathic Torsion Dystonia; idiopathic torsion dystonias; Oppenheim Ziehen Disease
Parent terms: is a generalized dystonia; is a basal ganglia disease; is a Nervous System Heredodegenerative Disorders
Child terms with annotated genes: torsion dystonia 1 (1); torsion dystonia 2 (1); torsion dystonia 6 (1); torsion dystonia 4 (1)
